GO term: regulation of membrane repolarization during action potential
Species: Canis lupus familiaris
Database: Gene Ontology annotations
Description: Any process that modulates the rate, frequency or extent of membrane repolarization during an action potential. Membrane repolarization is the process in which membrane potential changes in the repolarizing direction, towards the resting potential.
Identifier: GO:0098903
Parent terms: is a regulation of membrane repolarization; is a regulation of action potential
Regulates: regulates membrane repolarization during action potential
Child terms with annotated genes: regulation of membrane repolarization during cardiac muscle cell action potential (3)
Aspect: biological process
Evidence codes: IEA electronic annotation

Genes annotated directly (1):
- CAV1 (caveolin 1): involved in, IEA

Further genes annotated to more specific terms (3):
- CASQ2 (calsequestrin 2)
- KCNE3 (potassium voltage-gated channel subfamily E regulatory subunit 3)
- RNF207 (ring finger protein 207)
